# mitochondrial

Organism: Homo sapiens
Source: Harmonizome dataset Phosphosite Textmining Biological Term Annotations
Set type: biological term
Association: protein-biological term associations by occurrence of biological term in abstracts of publications describing phosphosite on protein
Measurement: association by text-mining

Genes (208):
ATP1A1, SHC1, HSPB1, TSC1, DPYSL2, KRAS, ACADVL, FOXO3, MRPL10, PRKD1, SH3BP5, STK11, MAP2K1, NDUFV2, EIF2S1, LIPE, PHB2, BCKDK, THEM4, MAP2K2, DBNL, PRKACA, YWHAB, PPP2R5A, BCKDHB,
ATF2, APBB2, SMAD3, CDK5, FLT3, GATA4, APAF1, TSC2, SLC25A4, SFN, EIF4EBP1, ELK1, NOL3, MYL12B, RAF1, CHCHD3, STING1, VDAC1, PPARGC1A, CASP2, DUT, DNM1L, LDHA, CDC25C, MAP2K6,
ACACA, ULK1, STMN1, MAP2K3, MAPK1, PRKN, EGFR, PRKAA1, BTG2, CAV1, WWOX, FOXO1, FECH, RALA, AKT1S1, HSP90AB1, STAT1, TP53, MFN2, GPAM, CTNNB1, PRKCB, CYP1A1, AKT1, PTEN,
RAG1, GSK3A, CHEK2, ENAH, BCL2L1, MCU, PRKAA2, CREB1, TFAM, ACO2, RB1, MFF, NMNAT1, BCKDHA, MT-CO2, MAPK3, RYR1, PLA2G6, ATM, XRCC6, GYS1, NOS1, PRKCD, NBN, CDK1,
CRYAB, YWHAZ, RHOT2, NOS3, MAP3K5, MARK2, MAPKAPK2, BIRC5, HMGCS2, SLC9A1, RPS6KB1, GSTA4, NDUFS4, MYC, COX4I1, TERT, STAT3, ATP5PD, MTOR, RHOT1, GAPDH, IRS2, MCL1, PNPLA8, ISCU,
PTK2, PTRH2, PDPK1, MAPK14, CYP2E1, BCL2, GSK3B, CYCS, H2AX, RYR2, COX5B, BIK, CAVIN1, BAK1, BCL2L11, BID, RAC1, COX7C, URI1, SRC, COX5A, HTRA2, PRKCE, RHOA, PINK1,
CASP9, CAMK2G, UCP1, SDHA, SMPD1, CABS1, REEP4, MAPK8, RPS6KA1, PACS2, ACLY, BNIP3, NME3, RPTOR, DPYSL3, NFKBIB, HSPB6, NR4A1, FDX1, JUN, HK2, MAVS, PARL, DAP3, PLN,
PLSCR3, RPS6, ATG13, IRS1, CPT1A, RAD9A, FHIT, MAPK10, PDHA1, LCK, CFL1, BMF, NR3C1, PDK1, CHKA, SNCA, CAMK2D, MAP3K11, KLC2, NDUFA1, BAX, BAD, ATP5F1B, POLR2A, PPP1R12B,
STAR, PRDX2, HDAC6, ACACB, SRF, SOD2, SAMD4B, DIAPH1
